Relations of Homo sapiens MUC2 in curated interaction databases, through Pathway Commons

MUC2 interacts with A2M (IntAct) [PMID 20423149]; AGR2 (IntAct/DIP) [PMID 19359471, 34237462]; CFTR (IntAct) [PMID 17110338]; FCGBP (IntAct) [PMID 20423149]; GALNT12 (HPRD) [PMID 12135769]; GALNT14 (BioGRID/HPRD) [PMID 12507512]; MLH1 (IntAct/BioGRID) [PMID 20706999]; PLEKHM1 (HPRD) [PMID 12820725]; TP53 (BioGRID) [PMID 31152661].